GO term: positive regulation of monocyte extravasation
Species: Canis lupus familiaris
Database: Gene Ontology annotations
Description: Any process that activates or increases the frequency, rate or extent of monocyte extravasation.
Identifier: GO:2000439
Parent terms: is a positive regulation of cellular extravasation; is a positive regulation of mononuclear cell migration; is a regulation of monocyte extravasation
Regulates: positively regulates monocyte extravasation
Aspect: biological process
Evidence codes: IEA electronic annotation

Genes annotated directly (1):
- CCR2 (C-C motif chemokine receptor 2): involved in, IEA
